# IODOQUINOL

Organism: Homo sapiens
Source: DGIdb

Targets (9):
- EHMT2 (euchromatic histone lysine methyltransferase 2): DTC
- HIF1A (hypoxia inducible factor 1 subunit alpha): DTC
- HSP90AA1 (heat shock protein 90 alpha family class A member 1): DTC
- IDH1 (isocitrate dehydrogenase (NADP(+)) 1): DTC
- KDM4A (lysine demethylase 4A): DTC
- KDM4E (lysine demethylase 4E): DTC
- PAX8 (paired box 8): DTC
- TP53 (tumor protein p53): DTC
- VDR (vitamin D receptor): DTC
